Disease: frontometaphyseal dysplasia 2
Species: Mus musculus
Database: Alliance of Genome Resources disease annotations
Description: A frontometaphyseal dysplasia characterized by generalized skeletal dysplasia, deafness, urogenital defects and an increased tendency to form keloid scars that has material basis in heterozygous mutation in MAP3K7 on chromosome 6q15.
Identifier: DOID:0111787
Synonyms: FMD2
Parent terms: is a autosomal dominant disease; is a frontometaphyseal dysplasia
Evidence codes: IEA electronic annotation

Associated genes (1):
- Map3k7 (mitogen-activated protein kinase kinase kinase 7): implicated via orthology, IEA based on MAP3K7 (Hsa)
